Gene class: Lung - B-cells (Lung) (cell type enriched in tissue)
Species: Homo sapiens
Database: Human Protein Atlas

Genes (11):
BLK, CD19, CLEC17A, CNR2, FCRL2, MS4A1, NIBAN3, P2RX5, PAX5, SHISA8, TNFRSF13C
